Organism: Arabidopsis thaliana
Source: Plant Cistrome DAP-seq (O'Malley et al. 2016) (part 1 of 2)
Assay: DAP-seq on native, methylated leaf genomic DNA
Peaks: 14013
Target rule: peak summit from 1,000 bp upstream to 200 bp downstream of the gene start

Genes with a peak near their start (4632):
IPK2a, AT4G23840, Cpn60alpha2, RRS1, AT5G37140, SKOR, AT3G06460, AT2G45540, AT5G62650, PSBP-2, AT2G34610, U6-26, AT3G60270, AT2G46630, ENGase85B, ABCI19, AT5G56380, LHCB4.2, APX3, AT3G12835, TBL12, APD2, AT1G20290, AT1G55205, AT4G21140,
AT3G07440, IAA5, RGP4, AtCaN2, AT5G03560, AT2G43140, AT2G48121, LSP1, HSF1, J20, RHA3A, AT3G57980, U2AF35B, AT4G12280, PFD3, SIGF, VIT1, AT1G04778, AT1G77940, AT3G25550, CHR42, AT3G47610, CYP71A27, AT5G22120, AT3G61800,
OGG1, AT1G64618, AT3G22410, NRT2.6, AT1G48100, AT1G52750, SECE1, AT2G42080, MOS2, AT4G38540, UMAMIT7, AT3G47980, AT4G32110, AT1G48870, ATFP8, AT4G13780, AT5G09380, OS9, AT5G45580, AT1G17665, BAM6, BSK3, AT3G56130, AT5G40500, AT5G08050,
AT5G43720, AT3G14390, NRPB7, AT5G60548, AT1G27990, AT2G25964, ATS1, AT1G04425, SCRL14, AT3G12880, AT3G19520, AT1G21070, AT3G60200, AT5G22150, UMAMIT47, AT5G65570, AT5G20110, AT4G37380, PAL1, TCP11, AT2G02370, AT5G47930, AT5G25080, AT4G19980, APK4,
AT1G34150, RS27A, AT2G44304, AT2G31100, bHLH39, PDC2, HA2, HHP3, AT3G04721, LHCB6, AT5G51770, AT1G71490, AT4G29480, AT2G21130, AT3G01060, AT1G66870, AT5G25440, AT3G02080, TBP1, ASPGB1, ADK, AT1G12800, AT4G38120, AT1G78265, AT2G14710,
AT3G15534, AT5G02240, PLIM2c, AT1G19650, XIF, AT1G74780, AT5G14680, AT3G01830, LSM1B, DHAR3, ACYB-2, RPS4, TT4, UPL1, AT3G19400, DEP, AT1G06002, AT5G12040, ERF13, TIM, AT1G10000, AT5G23250, CXIP4, HDR, AT4G26005,
HWI1, UP6, AT1G73875, UCC2, UMAMIT1, AT1G32290, AT2G13660, WIP3, AT3G56020, AT1G68200, AT5G53750, AT3G06320, AT1G14780, MUB5, AT2G40640, AT3G13160, HUB1, AT3G51270, CHR40, AT4G34310, ABCI18, SHA, AT5G55040, AT1G03760, AT3G11930,
AT3G01820, AT1G57860, LRL3, AT2G47830, emb2731, AT2G47844, AT2G41400, MFP1, AT3G44400, AT3G03230, AT1G47497, AT5G21970, AT4G23271, AT1G59550, ZFP5, AT2G23100, AT4G26460, AT2G35430, GSTU7, APO4, AT5G04170, AT3G09585, ATNTH1, AT1G08270, AT1G55546,
SNRK2.4, AT5G01910, CSR1, HDG4, AT5G04810, JMJ14, BBX21, EXO70B1, PAP9, AT1G78790, AT3G52470, AT2G15695, AT3G61540, PDCB5, AT2G32630, AT1G28060, AT5G58020, EC1.5, MGH3, AT1G59970, AT5G02830, GONST2, HDA08, AT3G11370, AlaAT1,
AT1G13910, AT3G13280, AT1G65230, OTP43, AT2G21700, AT3G52105, AT3G51190, PPa6, AT4G39530, LTP, AFH14, AT2G15327, AT3G51010, AT1G71410, AT3G15920, PHB3, CYP76C4, AT2G41410, RMV1, PUB9, AT1G68300, AT1G55950, CalS7, AT3G07870, AT1G28140,
MFDX2, AT1G31835, La2, UBQ4, AT2G01260, AT5G66260, AT1G69900, AT5G35380, AT1G80040, AT5G02960, AT1G05780, AT1G77420, AT4G07950, AT5G15500, RABA1b, AT3G44006, AT3G06145, AT1G74050, sks16, AT5G63830, EB1C, AT3G04890, AT3G58110, AT4G03610, AT3G16990,
EMB2654, AT1G72020, RAD23C, TGA4, AAP8, AT2G20360, AT3G16510, AT3G05230, MEB1, AT3G43250, SD3, AT1G34580, SDG4, AT5G10060, FUS6, AT5G06865, AMT1;1, AT1G02074, PRA1.E, AT4G30260, GAF1, AT1G20480, AT3G13030, AT5G51920, AT4G09649,
AT2G41810, AT1G30870, AT1G08940, RBL7, AT5G48175, AE7, TIM9, AT2G39415, AT1G77540, PnsL3, DRT112, SIR, AT3G06770, AT1G02070, Tic20-V, TOP1BETA, AT1G44770, DGL1, AT1G62181, AT3G46300, AT1G03106, AT5G63480, AT3G03610, AT3G21290, AT5G59960,
PCR11, RRP41, FIP2, PRP40B, BAP2, RHD1, AT3G58630, AT4G31695, AT5G51110, RUP2, AT2G35450, NDA1, AT4G26490, XIH, AT5G40670, OFP12, AT4G28310, AT5G24570, AT5G66558, AT1G12180, BHLH92, XT1, AT3G04600, VHP2;2, AT3G11760,
AT1G76740, emb2458, AT3G43290, AT4G13130, AT1G15170, AT3G01961, AT1G44224, EXPA21, VAT1, FUS9, AT4G18680, AT3G47840, AT5G04885, AT1G53540, PSAD-2, AT5G10890, AT5G26090, ACO2, RCAR1, AGL96, AT5G11930, SKS2, AT2G31800, AT5G50880, AT4G40011,
AT5G17165, AT1G16310, AT2G44860, ETFQO, AT4G38932, cICDH, AT1G10020, LOX6, AT1G71740, HP6, GLIP6, AT5G09390, AT5G51560, AT5G25754, AT4G14230, UBC27, APTX, AT4G13720, AT2G17350, AT5G40720, RBL3, AT5G21125, AT5G45910, AT1G01870, AT3G45050,
AT1G19240, AT5G37840, AT1G29480, AT3G12290, PDF1A, AT2G43780, AT1G24310, AT5G11840, AT1G70620, NAD-ME1, PAB6, ERL2, STP12, HEN2, RFC1, AT4G28400, AT4G33940, AT3G24570, AT5G42510, SNRK2.1, WRKY38, AT5G40600, AT5G10990, AT4G21660, AT3G53600,
AT5G45950, PAB1, AT2G34530, AT3G60910, AT2G37555, AT1G27090, AT5G66240, NRPD2B, AT1G03200, AT1G09660, AT2G44290, AT1G73655, AT1G10690, AT2G22600, NRPD2A, AT5G13340, GPAT7, AT3G19540, AT2G27130, AT5G25475, AT5G20740, AT5G23490, MES1, AT5G16810, AT1G01180,
AT5G14700, BSK1, AT5G19890, AT5G41580, GH3.1, AT5G61180, RABA1g, MES9, AK-LYS1, AT5G49138, NRAMP6, PAO1, ROD1, CLC-E, SUC9, AT2G42450, AT1G06880, AT3G29330, AT1G29160, AT3G62245, AT3G53490, AT5G33399, FTSZ2-1, LYM1, AT5G65370,
AT3G49100, CNGC10, AT2G31018, AT5G45210, AT5G62900, AT2G07687, TAP38, AT3G43583, TSK, ASG3, AT1G61750, XTH12, OASC, AT4G20080, AtS40-3, AT5G52960, AT1G01725, AT1G11060, AT2G18750, AT4G21310, MEF19, AT5G16860, AT3G08640, SBP1, AT4G24100,
AT5G02180, NDF5, AT5G64730, AT1G24350, AT4G03405, AT3G28330, AT3G06545, AT3G61670, UBP7, EDA3, AT3G01860, AT3G51450, AT3G10986, AT5G53260, CLF, AT5G59140, ATVPS33, PUP5, AT2G19630, PnsB1, AT1G71730, RDH2, SUC5, AT3G03150, AT5G61370,
AT3G62620, AT1G23410, AT4G30320, CLPP5, RALFL33, AT3G44830, EIF3G1, AT4G09160, AT2G37020, PP2-A1, AT1G04140, AT3G04854, AT1G08280, AT4G28260, RSR4, ENODL7, AT3G06710, EDA36, AT5G03380, SDHAF2, PABN1, Tic20-IV, AT3G50895, DRS1, AT1G18560,
RPS2, AT5G27470, CTF18, AT3G47030, AT1G27180, MURE, ATG8G, AT3G54510, AT4G34910, HAM1, AT2G02835, RBP47A, AT2G36480, DJ1A, NIA2, GLN1.3, SIB1, AT1G36150, AT4G28230, AT1G19840, AT2G19680, SRO3, AT4G39550, AT3G01720, PID2,
AT3G01930, FIS1B, ENO1, AT1G19025, AT4G38090, AUG1, AT5G55100, AT5G60010, AT2G35612, AT3G42148, AT5G65005, AT3G02790, AT4G29260, AT1G22890, LPA66, TAF15b, AT2G37310, AT5G19060, AT5G10830, AT3G21690, ERS1, AT5G64541, CLUB, AT3G50685, AT3G02740,
AT5G47300, AT4G20030, AT5G65560, AT3G32940, AT5G05300, AT1G11630, AT3G15010, AT3G55160, AT4G25890, AT5G41750, AT1G56130, FT1, AT5G21060, AT5G40970, AT2G08986, SNF7.1, AT3G09570, AT5G48240, NEK3, AT5G30495, UPS2, AT3G03180, NUDX1, GH9B18, AT3G53440,
AT4G26410, AT3G28140, AT5G07400, PHT3;3, AT3G02430, AT1G10980, CAP1, ATS2, AT1G79950, RFNR1, IAGLU, AT3G50140, AT5G01881, AT5G19350, AT2G21195, GlcNAc1pUT1, NIG, AT5G59650, RAD23B, AMR1, AT3G01323, TRX1, AT4G39745, AT3G51990, DAR4,
AT1G15240, PIF3, DEAR2, AT4G00590, AT3G47830, AT2G23820, SQE3, AT2G34910, AT2G45520, TET2, CRK27, FHIT, GAPCP-2, NLP1, BGLU19, AT5G38520, AGO5, MYBC1, MYB119, AT5G48550, AT4G19140, FHA2, SULTR3;1, SWI3C, PRA1.F4,
AT4G17245, AT3G12390, AT2G02410, VPS41, RMR1, NAGS1, PRF1, AT2G46995, AT2G38240, OLEO4, AT3G13227, AT3G26580, AT1G21520, AT4G14548, AT5G02870, AT3G49210, AT1G53330, AT5G42770, AT2G21237, AT3G05570, AT2G46915, AT1G50910, AT1G75000, AT4G02360, AT1G17520,
AT5G27410, AT1G08900, CBSX4, FtsHi1, AT3G17780, AT4G18810, AT4G18465, FHY1, AT-HF, SPIK, AT4G39672, NF-YA6, AT5G67090, AT1G20810, TEX1, CCS, AT3G10930, AT5G66860, OMR1, AT3G45770, AT5G07960, AT3G05620, NdhT, SDH2-2, AT3G03580,
AT1G03940, AT1G28510, Cand7, AT1G08710, HDG12, UMAMIT35, AT3G26610, AT1G50570, AT2G27390, ACT11, PSBW, AT1G77570, AT3G18260, AT3G61980, U11/U12-31K, ORS1, CRK24, sks5, Plsp2A, PYL7, SYN3, AT4G27870, AT2G46494, AT4G31420, AT5G13100,
ARAD1, AT4G32250, AT1G80230, AT4G25707, OPR2, AT1G76920, AT3G09735, AT4G21065, AT1G65240, AT2G03410, AT3G03290, SNOR37-2, AT3G52060, EPS1, MSL6, P5CS1, GSK1, SMO2-2, AT4G39952, AT5G25280, AT5G06280, AT2G29679, AT3G01850, AT4G25870, AT5G20290,
AT4G27620, AT4G15450, ALPHA-VPE, FNR2, UGT85A7, PSB29, AT2G37035, AT1G80220, AT2G20790, AT4G08580, PLL3, AT4G15610, ACLA-3, AT1G18540, AT5G49560, AT3G52710, RIN4, XRCC3, AT3G02650, RPE, PFK2, AT1G15320, EMB2421, AT1G56140, AT1G78620,
AT4G39235, ABCG34, AT5G50840, MYB101, AT5G10650, AT2G23540, BIO2, RPL23AA, CKA3, AT5G49400, AT1G11640, EMB2795, AT5G24000, AT1G76600, HXK3, AT5G06043, AT1G31240, ECP63, AT5G18200, AT3G11250, AT2G40130, REN1, PNC1, CXIP1, AT1G03687,
AT5G51380, MYB11, MCM10, COL2, AT5G14730, RABA2D, HKL1, ILA, p24delta5, RBOHB, AT5G35930, AT5G47860, FBS2, AT5G54700, AT1G20100, AT2G16240, AT4G15890, DPD1, MUTE, AT2G42230, ERF3, AT5G49850, AT1G33290, CPK23, PLDALPHA2,
MBD7, PRORP2, PP2-B10, CHX20, OFP10, LSU1, AT3G01920, NUDT18, AT2G46300, AT4G38700, UGT71C4, FRL2, AT2G42650, MEE49, AT4G17920, AT2G41640, PSAT1, AT5G14450, AT5G25990, MKK7, TIM23-1, AT3G23600, AT5G06980, AT2G21720, CSLB01,
AT4G02160, AT4G24025, AT5G59070, AT1G59910, AT1G52320, CAX9, AT2G26620, TGH, AT2G05760, AT4G32160, AT5G59060, AT2G35040, PUB18, AT1G18430, ELM1, AT2G01740, AT5G21105, AT3G28950, AT4G38710, AT4G14270, AT5G37667, ILP1, AT3G27540, AT1G23201, AT1G31335,
TTN1, AT3G22670, HAI1, AT1G54070, AT5G67170, AT1G23660, WRKY60, AT3G20390, AT1G79260, AT1G16100, AT5G13610, AT3G51560, AT2G34970, AT1G47389, LPPbeta, AT1G55240, WRKY7, AT5G07610, AT2G25760, PYE, AT2G01021, AT2G43370, DL1E, AT2G24360, AT5G16660,
AT2G02061, NCED3, AT2G39160, EMB3142, AT1G15540, PDV1, TLP8, AT3G06890, AT1G09483, AT2G45685, AT5G19700, AT4G33060, AT1G18680, AT5G41980, AT3G46904, TPS02, AT4G31810, MAP2A, SKIP5, AT1G57660, AT5G09560, AT4G30100, PRP40C, AT3G07120, XPL1,
AT3G50270, AT3G46730, KDTA, AT3G01170, AT2G24560, MCM9, AT4G15885, KAT3, AT1G18530, AT1G02350, UCC3, AT1G15230, NHX5, AT3G01890, NSL1, AT1G13755, NTRB, GUN1, CPNIFS, eIFiso4G2, TAPX, ATMND1, MGP2, AT2G35390, AT5G21100,
AT4G21720, AT4G25150, SARA1A, AT5G65207, LSH7, PP2-B1, NF-YC7, AT5G65180, AT4G13630, AT1G23700, AT1G11740, Phox4, AT2G35580, AT1G30925, AT3G02530, AT5G22355, AT4G39756, AT3G08840, GLY1, AT3G24600, TMM, AT1G76700, AT2G44700, ELF9, AT4G33625,
BAM7, WRKY58, AT5G58410, AT3G01202, WRKY62, CESA1, AT4G31150, ERF-1, AT1G73050, TCP9, AT3G15280, AT1G11390, AT1G27420, AT3G46070, AT1G49680, AT3G32905, AT1G06900, AT5G37050, PDE334, DGK7, AT1G78060, ALG3, AT5G59270, AT3G61825, RALFL25,
AT2G40450, AT3G13223, AT3G04970, EXO70B2, ABCG32, ERD9, AT5G64090, AT1G56612, AT1G55880, PE11, KRP2, AT-HSFA5, AT1G05805, NAF1, PGP1, SHD, AT3G14750, NIP3;1, AT1G70020, AT5G17670, AT2G47210, AT2G20870, AT2G37320, ENODL15, AT1G05860,
AT5G17560, bHLH38, IQD24, AT4G25315, AT1G28281, GCL1, AT1G11940, AT1G51580, AT3G01160, AT1G60990, AT1G30820, AT1G78280, AT1G50510, AT1G48750, MLO13, AT3G25805, RPL12-B, AT4G01328, WEE1, AT2G34100, AT1G69000, PRS3, AT1G15825, CAK1AT, AT4G10800,
AT1G20691, AT1G27400, AT1G71850, AT3G62000, AT5G27967, AT1G78040, PLA2-GAMMA, AT2G28600, AT1G06070, ATPC2, AT1G03560, Y14, AT2G43960, AT5G62840, AT2G23110, AT4G02370, AT4G28550, UGLYAH, AT3G15290, AT1G14205, AT5G67020, AT1G01920, UGP1, AT3G06950, AT5G05310,
AT3G57630, AT2G30760, GEM, AT4G24110, AGL26, AT5G01175, ATERDJ2B, AT3G57020, AT2G25330, AT1G01970, AT1G04420, CDL1, AT1G01390, NF-YC4, AT3G04490, AT3G23960, AT3G55780, AT2G39860, AT3G02390, SAR3, AT3G60897, AT1G15530, AT2G45135, BXL1, AT3G63400,
AT1G21327, AT2G23890, MORF1, LIN2, AT1G48980, AT1G66430, AT1G32920, AT2G46220, EMB2369, AT3G02700, SMT1, AT3G50651, AT2G02840, AT2G41905, RAD54, AT3G06390, LKP2, AT2G44300, AT1G21940, BRXL1, AT4G00585, MIR166c, AT1G62150, AT4G12700, AT1G16040,
APG10, AT4G23520, AT2G33690, AT4G20006, AT4G30150, ARA4, AT3G04350, AT4G29310, AT3G08880, PFK6, AT4G25250, AT4G10730, AT4G30872, AT1G22860, AT1G03700, AT2G17670, AT4G39753, AT3G32896, AT2G27090, AT5G54870, DYW1, POR, AT2G40010, AT5G27990, AT3G61240,
ATSLY1, RSW10, AT1G06840, AT4G13500, RPS17, RBL, AT2G13440, AT2G41770, AT3G52730, AT3G03160, AT3G61105, AT1G52325, CRT1b, STY46, AT1G50920, AT5G14540, RARE1, POP1, AT3G27180, LCL1, AT3G49200, AT5G47660, MC1, AT2G24060, AT1G77122,
AT1G57770, QWRF6, NBP35, AT2G45315, WOX14, AT3G57800, CKA2, AT2G46670, AT4G35380, AT4G21902, AT4G35725, SAR1, ASN3, AT4G00895, AT5G05910, AT5G22200, AT1G69150, RBP45A, ATSMC2, AT5G01940, AT3G07860, ATE1, HBP5, AT5G58090, AT1G64107,
AT2G04390, AT4G02200, AT2G46900, ARPC1A, AMT1;3, AT1G03540, PRA1.F1, AT2G46120, AT1G53760, AT3G03020, AT2G29810, HRD, CCR1, AT1G64010, AT2G40660, TOM22-V, AT1G69485, DHNAT2, AT2G25800, LRX3, AT1G24040, TCH3, AT4G39750, LTPG1, RAD4,
AT3G25270, AT2G18735, AT5G07600, AGP16, AT2G18400, ABCI17, AT1G79660, AT5G56369, ACX2, AT4G05090, AHP5, AT2G30300, HVA22K, AT3G19508, MEF29, DTA4, AT4G21020, EIF2, CYP79F2, AT2G30220, AT3G24670, SK2, AT1G74730, AT5G05450, AT1G12160,
AT5G43730, PRMT10, AT1G33840, HTB2, AT1G74450, MAP1D, EMB2771, AT1G78895, RS2Z32, AT2G01023, AT3G44704, AT3G62200, AT3G27027, PI4K GAMMA 7, MED9, AT3G62810, CYP71B21, AT3G54100, FRI, GAMMA-VPE, AT1G70650, BSK11, AT5G34829, SHOT1, PSB27,
At17.1, AT3G50682, AT2G21190, AT2G44040, AT2G34400, AT5G51530, KEA2, AT1G71140, AT1G47271, AT5G67411, U60.2F, AT3G22230, SAUR21, AT5G42280, XPO1A, AT5G02730, AT1G11900, AT3G08630, AT3G20300, AT5G66564, AT3G57310, GSL1, NFU2, IRX14-L, AT5G18210,
AT5G62930, CCC1, AT3G56830, AT5G06360, GSTF3, UGT72B3, AT4G36180, AT3G12502, AT3G08910, PDF1.2b, AT3G51200, AT5G64572, MBD8, MYB120, PFK5, AT3G26020, AGP19, AT1G29951, AT3G11450, RAN3, PCN, AT1G65020, AT5G22140, AT3G06150, SBP3,
AT2G42180, AT3G15250, Hsp89.1, SKIP2, GulLO1, AT5G16460, PAB7, RPN10, AT5G66080, AT3G03980, RPN12a, AT2G20060, ADR1-L2, AT4G17940, AT5G47690, NRPE7, BRM, AT3G12830, AT3G07215, AT5G45700, AT1G52330, AT4G22090, AT3G10350, MTP11, AT3G48240,
Cand6, AT2G34380, AT2G25130, PAR1, PSAO, ALN, AT5G07760, AT4G00085, AT3G09280, AT1G78230, EX1, AT2G19410, RABA4B, AT2G24320, PKp3, SOUL-1, ATXR6, NADP-ME4, BETA-OHASE 1, AT2G05910, TRO, AT5G66090, SAUR27, AT2G11005, VDAC4,
AT2G23321, AUG7, JAZ3, MBD4, AT4G15810, AT5G25800, AT2G31920, PHT4;2, PDF1.2c, AT5G58480, AT1G75717, AT5G22070, BBX16, AT1G72030, AT1G58220, AT3G56430, AT4G28000, AT3G24710, AT2G19180, TEM1, PSAT, XDH1, AT4G18815, AT3G54250, PAP22,
POM1, UGP2, AT3G60410, AT2G01480, AT4G19940, UPP, STN8, AT3G25880, DRIP1, AT3G58480, AT4G14900, AT5G57410, AT3G25060, ZIP3, bZIP75, AT2G39630, AT1G01250, AT5G05420, AT1G05080, AT3G03010, AT3G16300, UBP17, AT1G44125, AT5G14970, AT1G73750,
AT3G09630, AT3G03456, HAG1, GAD2, AT3G01210, AT5G50860, ADNT1, AT3G19480, MYB97, AT5G19570, EXPA18, TOC159, AT3G12260, CaS, TAFII21, AT4G25410, EBS1, HSFB4, AT4G27810, RUB3, GSTF8, CRT3, AT3G04330, COR27, AT1G29030,
AT5G49555, AT4G26670, AT5G26680, AT3G15780, CYP81F3, AT3G51930, AT1G62970, AT5G50780, PPT2, AT3G17160, AT3G48810, AT4G16915, AT3G59068, NAP7, cPT4, G6PD2, AT3G14760, GulLO5, AT3G15115, AT4G31000, YLS8, AT2G43340, NHD2, AT5G63195, AT3G20460,
AT5G14230, MIF3, ADK1, ARP7, PDE312, SPL12, AT5G39020, DEG6, AT1G48950, KRP6, AT1G50720, HOS15, AT5G11770, PTP1, AT1G23710, AT5G11880, ORC5, FUC1, AT1G50603, FKBP15-2, AT2G35605, PTAC13, AGO1, ATTPPA, AT2G44420,
AT2G05140, AT4G01865, GPP1, TOM3, emb2737, CCR3, AT3G18150, OCT3, AT4G15120, AT4G30630, ACI1, AT1G74130, PLDBETA1, AT4G36190, B73, AT1G76720, AT2G28090, AT1G29952, AT1G78070, ADG1, AT1G20730, AT5G55893, EDA9, NRAMP3, AT1G07500,
AT1G33709, AT5G42092, GTE8, AT3G44190, HPL1, AT1G35880, KOR2, AT4G19970, HBT, AT3G50790, AT5G12010, AT1G06475, AT1G62220, CYP709B2, BPS2, AT5G45630, AT1G48160, PIPK10, AT4G26555, AT4G16900, AT1G34040, AT1G77550, AT5G55220, ARR6, BON3,
AT2G46493, scpl26, AT4G34265, AT3G14120, AT2G03250, CSD2, SSP4, AT1G76878, AT5G14011, AT3G28200, AT2G07180, AT3G58193, AT1G47390, TIM17-1, AT1G75260, E2F3, AT5G61495, TRS120, MORF9, AT3G03920, AT4G38215, RPL4, AT5G08420, AT3G45230, AT3G62360,
AT5G14160, Lhca6, AT1G73885, AT3G48820, sks3, AT1G72950, CRA1, AT5G44300, AT3G09590, AT2G36320, AT3G57220, AT1G68500, AT2G44735, AT3G05937, AT4G38560, AT1G11040, AT5G27340, EIR1, AT4G16500, AT2G47360, AT2G28990, AT1G19980, RABA2c, AT1G33710, AT2G35790,
AT3G13224, AT5G60030, WUS, BHLH100, emb1441, CRSH, AT3G48425, ATRER1C1, AT2G37660, AT5G13350, AT2G47250, AT3G41761, ACA4, AT3G24580, SS3, AT3G52765, LpxK, PUM20, AT3G01520, AT5G16280, XTH29, AT4G26990, AT2G23390, AT2G43800, AT5G19480,
ATPUP13, NERD, AT2G37240, LUL4, AT2G41780, HTB11, AT5G50830, AT2G21080, AT1G51380, AT5G14720, KCS7, AT5G19110, AT5G21960, AT3G58795, AT2G36261, AT5G55505, AT2G32600, AT4G34540, TIM44-1, TT5, GILP, AT1G79915, ALS3, AT2G45860, MIR845a,
AT2G48080, AT1G30730, STL2P, NF-YB13, AT3G56360, AT1G18210, NIA1, NUDT9, IMD2, AT1G44920, AT4G26880, WOX1, AT3G26990, AT1G75890, AT1G12150, SCAMP5, AT1G74770, AT5G53570, ASA2, SSL1, AT5G66840, TCL1, SIEL, AT3G44140, MYB12,
AT1G28570, AT1G15015, AT2G38544, AT2G17033, AT3G55580, AT3G57570, OSM34, AT1G79470, AT3G27420, NATA1, HTR11, CIB22, AT5G14530, AT4G01575, AT4G24805, AT3G07115, AT5G20890, AT1G67792, CP12-2, ABCG12, AT3G59830, AT1G18940, AT3G13800, PEP, AT5G23920,
GSTU13, EMB2788, AT5G54970, AT2G27290, AT1G16320, FLA17, AT1G09400, AT2G36770, AT4G02090, VND1, AT4G30097, AT1G34570, DXPS1, MIR864, ATU2AF35A, AT2G04790, AT3G60260, MSRB3, AT1G19230, NIR1, AT4G38225, HSFA1D, AT1G29980, UGT71B6, SHW1,
AT4G33660, AMT1;4, IAA6, AT4G21010, AT1G60010, AT3G02420, AT2G16230, AT5G58160, AT2G40430, HDT4, AT4G09587, AT4G02541, AT1G05925, AT4G35150, AT4G14120, RGL3, AT1G53560, AT1G12790, AT5G18525, AT2G36295, AT1G17330, AT3G61560, RBCS2B, AT1G19900, CBL3,
AT2G35470, AT3G02030, AT5G58490, EDA6, PFC1, CRR21, AT1G25530, AT3G59890, AT5G07230, NAC004, ACD2, AT3G21215, AT1G02330, RPL3P, CFIM-25, AT1G13820, AT1G30260, UCP3, AT2G35480, MGT4, ATZW10, AT3G06210, AT1G03280, AT2G14860, AT1G16290,
AT1G24510, CRT1a, AT1G05205, AT4G27652, AT4G16580, NPGR1, AT5G18540, AT1G15250, CIPK15, AT4G24880, DUF8, AT1G11510, AT3G02290, AT1G22750, TAF11b, LLG1, VIP3, AT4G03620, AT5G05370, AT3G61660, AT3G24480, NAP12, ATAB2, AT2G28790, AT1G29250,
HEB1, AT4G01400, CAT5, AT4G10750, CYP71A19, HDA7, AT5G56100, PUB17, AT3G46310, AT4G33180, GDU2, GPX6, CPK5, TRX z, AT1G76770, AT5G22730, BIOF, CARAB-AK-LYS, LAP1, CHIP, AT1G06135, AT5G51540, PBC2, LBD22, scpl40,
AT1G47340, MYB5, AT3G60180, AT5G49840, AT1G07476, AT1G68580, GATA15, NTT, AT1G02110, AT3G01705, G3Pp4, NMD3, AT4G30680, FBA4, AT4G37480, AT3G24230, AT1G66420, AT4G39590, AT3G24516, AT4G14000, AT5G58150, AT3G29060, FMN/FHY, AT5G02740, AT3G23860,
CPSF73-II, LSU2, AT5G55610, LCBK2, AT1G18415, AT4G32785, AT1G77855, AT4G25386, AT1G34020, AT3G02120, AT5G26673, SCL28, AT1G23037, AT3G19630, AT1G62978, NUDT2, AT3G29300, AT5G26990, ZF3, AT5G22620, AT4G29410, AT1G72900, AT5G63010, AT4G10950, AT5G10920,
AT3G54530, RACK1C_AT, AT4G38825, AT1G19970, MOS6, PSBTN, AT3G07910, AT2G40050, AT1G19020, AT1G18420, GAUT3, ECR1, AT4G14190, AT5G06700, EDA4, AT4G16748, GSTU3, ATCHX8, AT5G63370, AT1G23950, ABCG4, AT1G27890, TOM20-2, AT4G37280, AT1G06340,
AT1G55040, AT1G35430, PHT3;1, AT1G10770, AT3G11160, ADR1-L1, AT1G65080, AT1G73570, COS1, KT5, AT5G65615, AT4G01570, AT1G01350, AT3G25580, AT2G18740, AT5G46020, AT1G02160, E13L3, SRC2, XDH2, AT2G47370, AT3G13740, AT4G17070, AT3G02760, NPR3,
PEX5, AT1G63420, AT1G60380, AT5G08075, AT4G22350, UGT85A4, AT1G31840, SQE6, AT5G11580, AT5G42200, AT3G21140, AT1G02960, PKP-BETA1, AT1G78910, AT5G41940, AT1G01760, MKK9, TIF3B1, AT59, ZEU1, AT2G25200, NFU5, UGT78D2, AT2G22530, AT2G39670,
IPP2, AT3G25013, MEE48, AT3G53630, AT4G21820, RRP41L, AT1G66820, AT2G30000, HDA9, PAD1, AT3G44610, AT2G42780, AT4G39300, AT2G44940, AT4G31875, AT1G62730, AT5G58450, AT1G48430, DEG15, emb1427, ABO5, AT2G42720, AT2G35920, AT5G59970, PRA1.B6,
AT4G11210, AT2G30550, GUS3, AT5G25400, GSA2, MIR777, ORA47, AT5G27370, FRS6, AT3G58470, AT1G72500, HKL3, AT1G77480, PLL1, AT3G01472, RBL10, AT5G14440, AT4G37660, AT2G41040, NAC064, AT4G40070, AT5G20220, EIF3G2, AT2G22060, CYP89A2,
AT3G10130, AT5G11780, AT4G16070, ATSTE14B, AT3G45110, WDR5b, CRR6, IQD5, AT5G27390, AT1G65950, PC1, PHB4, AT4G11290, AT4G34960, AT3G47540, AT2G43390, HK5, AT3G09980, AT2G29770, AT5G40847, MTO2, AT1G80550, AT2G04090, GNL2, AT1G02965,
NET3C, AT3G22440, AT5G58520, EXO84B, AT3G60750, LBD19, NCED4, AT1G11380, CWLP, AP4.3A, UCH1, AT5G18190, AT1G61850, AT1G32980, AT4G25550, AT4G31520, AT1G76140, CLE42, EMB25, AT3G04525, ATCHX5, TLP11, AT3G14670, AT1G51830, AT4G08730,
AT4G33905, AT1G68710, AT1G34630, AT3G63380, AT5G41270, AT5G06120, GAD5, AT5G02815, AT1G15125, AT1G80780, ABCB20, SDH4, TTR1, SELT, AT4G17360, AT1G10320, AT2G20330, EMB3103, AT5G38400, LSU4, AT5G57535, AT3G06440, EMB1873, AT4G33930, AT4G14170,
AT3G62190, OLEO1, AT1G62850, AT4G39240, PFN2, AT5G06010, GG1, AT4G24644, AT2G42550, AT1G12630, AT5G03930, AT3G51320, AT1G70220, SYN1, AT5G38780, AT4G15000, AT3G06690, AT5G42420, AT2G16710, AT1G48200, AT5G43725, PLA-I{beta]2, SEN2, AT5G14860, AT3G48620,
AT2G33255, AT3G06590, AT2G42770, ENODL22, AT3G23940, AT4G33865, AT1G12000, FOLT1, AT1G14642, AT3G15930, AT2G33793, AT4G15730, AT2G15980, MEE4, AT4G34320, AT1G60560, AT3G25716, AT2G43310, AT3G45443, MSH6, AT5G09830, AT1G24050, YLMG1-1, PLC5, AT5G18990,
GEK1, AT5G08780, AT2G33760, AT5G63290, AT1G49500, AT1G52860, AT5G22970, HRS1, VIM1, RLK902, PMSR3, AT5G05990, AT1G21000, AT4G12740, KNAT7, AT1G77020, AT2G13690, NUP1, AT1G72270, AT3G26720, SIP2, AT2G36260, DRNL, AT4G11655, NTMC2T5.1,
AT5G16470, AT4G33666, AT2G02400, AT2G37820, AT3G13845, ARP5, MTK, SEF, AT1G27060, SYTA, ENODL18, AT5G08055, PAP23, RS31a, AT1G64680, FD1, MAC5A, AT1G80325, HEMC, AT5G67290, IQD27, AT3G58450, UNE11, BZIP28, AT1G26100,
AT3G06570, AT1G67470, AT1G79070, AT3G13275, AT3G02065, AT1G15165, AT4G30250, AT5G07650, MAPKKK7, AT2G30060, BZIP24, ALDH10A9, AT5G56140, AT3G24508, AT2G46190, AT3G03890, GLYI8, AT4G21780, IQD22, ATMAP4K ALPHA1, Tic20-I, PEX11C, ARPC3, AT3G05725, FUT12,
AT2G36130, GFA2, AT1G26240, AT1G25275, AT5G26100, AT1G61920, PTAC9, AT5G67010, AT5G44940, AT1G55930, AT5G60460, CYCP4;3, TTG1, AT5G15070, AT4G10870, MEE39, AT-P4H-1, AT3G14075, AT1G16930, AT5G13200, ABCG15, AT1G73560, AT2G35050, RABA4D, AN,
AT1G04910, PRD1, AT3G03460, MYB1, BBX32, PDE247, AT3G04650, AT1G52550, AT5G01595, APR2, AT5G67220, AT3G04500, AT2G30985, AT4G17540, PME38, AT1G29760, AT4G11610, RIE1, MIR848, PLDP2, AT2G16365, AT1G71530, BIM2, AT5G54100, TPS11,
AT4G02940, AT5G40645, AT5G65120, AT1G20910, AT5G10695, YAK1, Pol{lambda}, CAO, PYL6, AT1G04670, AT1G01730, AT1G21770, RIN1, DGR2, EXL2, CNGC18, NRPA1, PCL1, AT5G47360, PSAE-1, AT5G10820, AT4G10450, GulLO4, GATA19, AT2G27660,
AT4G17560, AT3G21805, AT1G29680, AT3G62120, AT5G20580, AT1G11660, IMPL1, AT3G21781, ATP-PRT1, AT5G09760, AT1G33100, AT1G58037, BTI3, AT5G10340, AT3G18950, AT5G53800, SBP2, AT1G02150, AT5G18340, AT1G02410, AT2G46250, AT4G13490, SLP1, AT5G25600, RAE1

Regulon: ERF7 binding targets
Family: AP2EREBP
Product: ethylene response factor 7
GEO sample: GSM1925107
